Organism: Homo sapiens
Source: Gene Ontology annotations
Aspect: molecular function
Evidence codes: IBA biological aspect of ancestor; IEA electronic annotation; IMP mutant phenotype; NAS non-traceable author statement; TAS traceable author statement

Genes annotated directly (2):
- NT5C3A (5'-nucleotidase, cytosolic IIIA): enables, TAS PMID:10942414; NAS PMID:9428647
- TRPT1: enables, IMP PMID:37334830; IEA; IBA

GO term: tRNA 2'-phosphotransferase activity
Catalysis of the reaction: 2'-phospho-[ligated tRNA] + NAD+ = mature tRNA + ADP ribose 1'',2''-phosphate + nicotinamide + H2O. This reaction is the transfer of the splice junction 2-phosphate from ligated tRNA to NAD+ to produce ADP-ribose 1'-2' cyclic phosphate.
Identifier: GO:0000215
Parent terms: is a phosphotransferase activity, alcohol group as acceptor; is a catalytic activity, acting on a tRNA
